Organism: Mus musculus
Source: MSigDB 2026.2.Mm, Mammalian Phenotype Ontology

Members (6):
- Cog6 (component of oligomeric golgi complex 6)
- Cxcr2 (C-X-C motif chemokine receptor 2)
- Dph6 (diphthamine biosynthesis 6)
- Prkab1 (protein kinase, AMP-activated, beta 1 non-catalytic subunit)
- Rwdd1 (RWD domain containing 1)
- Sik3 (SIK family kinase 3)

Gene set: MP_INCREASED_MEMORY_MARKER_GAMMA_DELTA_T_CELL_NUMBER
increase in the number of memory-marker gamma-delta T cells with a CD44+ CD62L- phenotype
Exact source: MP:0013418
